Organism: Xenopus tropicalis
Source: Gene Ontology annotations
Aspect: biological process
Evidence codes: IBA biological aspect of ancestor

Genes annotated directly: involved in, IBA (29):
fcn1, fcn2, fcn2l, fcn3.2, LOC100124781, LOC100485312, LOC100485381, LOC100485478, LOC100493748, LOC100495637, LOC100496379, LOC100496532, LOC100497570, LOC100497727, LOC101731636, LOC101733070, LOC101733339, LOC101733516, LOC105947509, LOC108647843, LOC116406427, LOC116406488, LOC116406577, LOC116411489, LOC448367,
LOC594984, MGC107780, MGC107908, MGC108470

GO term: complement activation, lectin pathway
Any process involved in the activation of any of the steps of the lectin pathway of the complement cascade which allows for the direct killing of microbes and the regulation of other immune processes.
Identifier: GO:0001867
Synonyms: complement cascade, lectin pathway
Parent terms: is a complement activation; is a innate immune response
